Organism: Schizosaccharomyces pombe
Source: Gene Ontology annotations
Aspect: cellular component
Further genes annotated only to more specific terms: 4334
Evidence codes: IEA electronic annotation

Genes annotated directly: located in, IEA (4):
rlc1 rps902 rps901 ltc1

GO term: organelle
Organized structure of distinctive morphology and function. Includes the nucleus, mitochondria, plastids, vacuoles, vesicles, ribosomes and the cytoskeleton, and prokaryotic structures such as anammoxosomes and pirellulosomes. Excludes the plasma membrane.
Identifier: GO:0043226
Parent terms: is a cellular anatomical structure
Child terms with annotated genes: organellar ribosome (79); membrane-bounded organelle (4116); membraneless organelle (1497); intracellular organelle (4338); organelle lumen (1049); organelle membrane contact site (23)
